positive regulation of calcium-independent cell-cell adhesion
Mus musculus, Gene Ontology annotations

Any process that activates or increases the frequency, rate or extent of calcium-independent cell-cell adhesion.

Identifier: GO:0051041
Synonyms: up regulation of calcium-independent cell-cell adhesion; up-regulation of calcium-independent cell-cell adhesion; upregulation of calcium-independent cell-cell adhesion
Parent terms: is a positive regulation of cell-cell adhesion; is a regulation of calcium-independent cell-cell adhesion
Regulates: positively regulates calcium-independent cell-cell adhesion
Aspect: biological process
Evidence codes: IEA electronic annotation; ISO sequence orthology

Genes annotated directly (1):
- Cx3cl1 (C-X3-C motif chemokine ligand 1): involved in, IEA; ISO
